igfbp5
Homo sapiens, Harmonizome dataset GeneRIF Biological Term Annotations

insulin-like growth factor binding protein 5.  (NCBI Entrez Gene Database, 3488)

Set type: biological term
Association: gene-biological term associations from literature-supported statements describing functions of genes
Measurement: association by literature curation

Genes (49):
ANO1, BCL2L11, IRS2, SRC, TNFRSF1A, IGF1R, IL6, CLDND1, MYB, IGFBP2, VDR, SQLE, COMP, IGF2R, CEBPA, IRS1, MAPK3, RAP2B, TMPRSS5, KLK3, PAPPA2, FN1, ALPL, RASSF1, CEBPB,
MIR27A, IGF2, MYBL2, IGFBP5, CAV1, IGF1, NFIB, NFIC, MMP13, MAPK1, OBSL1, IRS4, IGFBP1, TBL1XR1, TGFB1, DOK5, BGN, ADAM12, MIR140, FHL2, ADAM9, IGFBP3, COL1A1, PIWIL1
